# retinitis pigmentosa 12

Organism: Mus musculus
Source: Rat Genome Database disease ontology annotations
Evidence codes: IAGP association of genotype and phenotype; ISO sequence orthology

A retinitis pigmentosa that has material basis in mutation in the CRB1 gene on chromosome 1q31.3.

Genes annotated directly (1):
- Crb1 (crumbs family member 1, photoreceptor morphogenesis associated): IAGP from MouseDO; ISO from CTD; ISO from OMIM; 1 more

Identifier: DOID:0110358
Synonyms: retinitis pigmentosa with or without paraarteriolar preservation of retinal pigment epithelium; RP12; RP WITH OR WITHOUT PPRPE; RP WITH OR WITHOUT PRESERVED PARAARTERIOLE RETINAL PIGMENT EPITHELIUM
Parent terms: is a autosomal recessive disease; is a retinitis pigmentosa
